Gene set: responsive
Species: Homo sapiens
Database: Harmonizome dataset GeneRIF Biological Term Annotations
Set type: biological term
Association: gene-biological term associations from literature-supported statements describing functions of genes
Measurement: association by literature curation

Genes (305):
NLRP3, B3GAT1, PLA2G6, CDKN2A, CTH, ID2, AKAP5, HNRNPC, CCR3, CXCL8, BCL11B, AHSP, JUN, CFTR, CTBP1, CLCA1, CYGB, IFNL1, CACNG2, MTHFR, MYC, SLC19A2, SLC2A1, ALK, CASP2,
CD44, ADCY7, XAF1, NTRK3, MIR223, SULT2B1, CA2, MIR222, TFAP2C, TRIB3, IL13, MIR30C2, IL6, MAF, NPTX1, CDKN1A, CEACAM3, TP63, TNFRSF10B, GSK3B, CCN2, IL10, MMP2, TLR4, SAT1,
NFKB1, PGF, ICAM1, LCN2, ABCG5, CHRNA7, IL20, TSPYL2, CSF1R, SHH, ATP7A, DDX3X, PMEPA1, IGFBP3, SP1, GNMT, MDFIC, COL1A2, SLC2A3, KDM4B, CREB1, ESRRA, CCN1, TNFRSF17, MSX2,
PTHLH, PAX8, CREBBP, CBR3, ITGB3, SNAI2, PGR, TNFRSF1B, ZAP70, ADM, EGR2, SNCA, MKNK1, KRAS, COL10A1, NFATC1, DRD2, NR1H3, BMP4, ENPP1, UTP4, CXCR4, APOC2, HNF1A, VIPR2,
SLC25A20, ACE, CEACAM8, CXCL12, APEX1, VWF, CLEC2B, STK11, PRKCA, CPT1A, BACH1, ABRA, TOP2A, IGF1R, KLRF1, KCNJ11, CEACAM1, FBXW7, MAPK14, GINS3, ATXN3, NR4A1, FZR1, SOX2, BAD,
BCL2L11, ERN1, COX4I2, AKT1, PPARGC1A, REN, LRRC3, IFNG, IL1B, ESR2, CD40LG, PECAM1, HGF, FLT3LG, DDAH2, MAPK3, FZD1, GINS1, ATP13A2, TMSB4X, PRKCQ, ACVR1, MIR181A2, MIF, FGA,
DNMT1, HIF3A, TNF, MKI67, NOD2, HAMP, POU2F1, AR, VEGFA, FGB, ABCC8, TLR2, ERBB2, ELF5, SPP1, BRAF, NXNL2, PROS1, SLC19A1, MIR126, MAP3K1, STK10, F2R, MET, TP53,
HPSE, SMPD1, MTOR, TNIP1, ATXN2, MRGPRX2, RXRA, CTNNB1, KLF4, PLK2, RASGRP4, CCND1, GNA11, HNF4A, THRA, MIR149, PTEN, FBXO7, TGFB1, TP73, ATF3, CASP3, GHR, PPARG, IFI16,
ERG, GADD45B, SERBP1, EDA, SERPINE1, EIF4E, NDRG2, PRTN3, NCOA1, CHST11, POU5F1, SEMA3A, DST, HIF1A, SCARB1, ID1, VDR, PAXBP1, FGG, HSP90AA1, ERBB3, CRHR1, E2F1, RUNX2, GHSR,
CAMTA1, CST3, CDK9, NR3C1, BIRC5, PCYT2, PPARA, OPRM1, APOA5, NXNL1, SDC1, STAT3, SIRT3, TXNRD1, P2RY6, LTF, ESR1, GCH1, IGF1, DBH, UBE3A, IWS1, F2, CTSS, PCSK9,
SIRT1, CCNE1, BMP2, PRLR, DDIT3, IL12A, NAGS, TPT1, KCNK4, RCAN1, KL, SREBF1, RWDD2B, GRK4, ABCG8, EGR1, CSNK2A1, ARL6IP5, BACE2, TLL1, NOTCH1, FIP1L1, NR1H4, REST, PPIB,
LGALS3, MAPK1, TLR3, CEBPB, FGF2, CYP2B6, CEACAM6, GCK, EGFR, MUC17, SLC6A4, WT1, PRKACA, TIRAP, ALOX5, INS, TRAF3IP2, KLRC2, CAMK4, NFYA, HPX, IFNA1, SSRP1, ABCB1, TICAM1,
CXADR, WNT4, SPG11, GNAQ, SELP
